host-mediated suppression of viral genome replication
Homo sapiens, Gene Ontology annotations

A process in which a host organism interferes with, inhibits or disrupts viral genome replication.

Identifier: GO:0044828
Synonyms: negative regulation by host of viral genome replication
Parent terms: is a host-mediated perturbation of viral process
Regulates: negatively regulates viral genome replication
Aspect: biological process
Evidence codes: IDA direct assay; IEA electronic annotation; IMP mutant phenotype; ISS sequence or structural similarity

Genes annotated directly (16):
- VAPB (VAMP associated protein B and C): involved in, IDA PMID:19515777; IEA
- SMC5 (structural maintenance of chromosomes 5): involved in, IDA PMID:28095508
- ZNRD2 (zinc ribbon domain containing 2): involved in, IMP PMID:41566792
- PPP1R15A (protein phosphatase 1 regulatory subunit 15A): involved in, IDA PMID:41747053
- MIR221 (microRNA 221): involved in, ISS (occurs in cardiac muscle cell)
- SMC6 (structural maintenance of chromosomes 6): involved in, IDA PMID:28095508
- MIR222 (microRNA 222): involved in, ISS (occurs in cardiac muscle cell)
- LTF (lactotransferrin): involved in, IMP PMID:25193851
- VAPA (VAMP associated protein A): involved in, IDA (has input UniProtKB:Q9WMX2) PMID:19515777; IEA
- ZC3H12A (zinc finger CCCH-type containing 12A): involved in, IDA PMID:23355615
- APOBEC3H (apolipoprotein B mRNA editing enzyme catalytic subunit 3H): involved in, IMP PMID:18827027
- CCNK (cyclin K): involved in, IDA PMID:21555514
- PRKN (parkin RBR E3 ubiquitin protein ligase): involved in, IDA (has input UniProtKB:Q99IB8) PMID:25244949
- EIF2AK4 (eukaryotic translation initiation factor 2 alpha kinase 4): involved in, ISS
- ZBED1 (zinc finger BED-type containing 1): involved in, IDA PMID:25210186
- CCL8 (C-C motif chemokine ligand 8): involved in, IDA in interaction with taxon 11676 PMID:20181935

Complexes and other annotated entities (1):
- hsa-miR-155-5p: involved in, IDA (occurs in microglial cell) PMID:24885259
